# optic cup morphogenesis involved in camera-type eye development

Organism: Danio rerio
Source: ZFIN single-gene phenotypes, by affected structure or process
Aspect: biological process

The invagination of the optic vesicle to form two-walled indentations, the optic cups, that will go on to form the retina. This process begins with the optic vesicle becoming a two-walled structure and its subsequent shape changes. It does not include the fate commitment of cells to become the pigmented retina and the neural retina. An example of this process is found in Mus musculus.

Genes whose perturbation gives this phenotype (8):
- foxd3 (forkhead box D3): (process quality) foxd3<zdf10/zdf10>; vu234Tg; z200Tg ZDB-PUB-200129-9
- sufu (suppressor of fused homolog (Drosophila)): (disrupted) sufu<tm146d/tm146d> ZDB-PUB-070409-9
- sema6ca (sema domain, transmembrane domain (TM), and cytoplasmic domain, (semaphorin) 6Ca): (decreased process quality) sema6ca<ca303/ca303> (TL) ZDB-PUB-210407-56; (decreased process quality) sema6ca<ca302/ca302> (TL) ZDB-PUB-210407-56; (decreased process quality) sema6ca<ca302/ca302>; zf460Tg ZDB-PUB-210407-56
- tfap2a (transcription factor AP-2 alpha): (process quality) tfap2a<ts213/ts213>; vu234Tg; z200Tg ZDB-PUB-200129-9
- paf1 (PAF1 homolog, Paf1/RNA polymerase II complex component): (process quality) paf1<z24/z24>; vu234Tg; z200Tg ZDB-PUB-200129-9
- plxna1a (plexin A1a): (decreased process quality) TL + MO1-plxna1a ZDB-PUB-210407-56
- lama1 (laminin subunit alpha 1): (disrupted) lama1<uw1/uw1> ZDB-PUB-160625-6
- traf4a (tnf receptor-associated factor 4a): (disrupted) traf4a<ca301/ca301>; zf460Tg ZDB-PUB-180703-2

Further genes annotated to more specific terms (16):
- lamb1a (laminin subunit beta 1a)
- pax2a (paired box 2a)
- slbp (stem-loop histone mRNA binding protein)
- foxc1a (forkhead box C1a)
- adamts16 (ADAM metallopeptidase with thrombospondin type 1 motif, 16)
- ntn1a (netrin 1a)
- rarga (retinoic acid receptor gamma a)
- fzd8a (frizzled class receptor 8a)
- emx2 (empty spiracles homeobox 2)
- pitx2 (paired-like homeodomain 2)
- mab21l2 (mab-21-like 2)
- eftud2 (elongation factor Tu GTP binding domain containing 2)
- tln1 (talin 1)
- hspa8 (heat shock protein 8)
- vsx2 (visual system homeobox 2)
- rerea (arginine-glutamic acid dipeptide (RE) repeats a)

Identifier: GO:0002072
Synonyms: optic cup morphogenesis involved in camera-style eye development
Parent terms: is a morphogenesis of embryonic epithelium; part of embryonic camera-type eye formation
Child terms with annotated genes: optic cup formation involved in camera-type eye development (1); closure of optic fissure (18)
